regulation of imaginal disc growth (GO:0045570)
Drosophila melanogaster, FlyEnrichr library GO Biological Process GeneRIF

Set type: genes linked to the term through PubMed papers that mention both

Genes (21):
eff, btl, Nurf-38, wg, ey, Sxl, yki, Stat92E, Hrb27C, shg, fra, ban, Atf3, ci, dx, E2f1, bnl, hh, mol, zld, wts
